# X-linked myopathy with excessive autophagy ORPHA:25980

Organism: Homo sapiens
Source: Enrichr library Orphanet Augmented 2021
Set type: genes associated with a disease
Resource: http://www.orphadata.org/

Genes (101):
AASDHPPT, ABCE1, AGPAT5, ARL5A, ARPP19, BRIX1, BTF3L4, BUB3, C2orf69, C4orf46, CAND1, CBX3, CDC27, CEP20, CHML, CLNS1A, CNOT7, COMMD2, CPSF2, CSE1L, DIMT1, DR1, DTD2, EEF1E1, EIF1AX,
EIF2S1, EIF3M, EXOC5, FBXO45, G2E3, G3BP1, GATC, GRPEL2, HAUS2, HAUS6, HNRNPR, KIAA1143, KIAA1586, KRR1, LIN7C, LRRC58, LSM5, LYRM2, MATR3, MOB4, MRPL3, MRPL30, MRPL42, MRPS30, MZT1,
NAA15, NAA50, NAE1, NUDCD2, NUDT21, NUP155, PAFAH1B2, PHF6, POLR1F, POLR2D, POLR2M, PPAT, PRPF40A, RAN, RBBP4, RBMX, RLIG1, RLIM, RO60, RPL7L1, RRP15, RSL24D1, SET, SIKE1, SKA2,
SMU1, SRP9, SRSF10, SUB1, TEX10, TFAM, TMEM167A, TMEM33, TMX1, TNPO1, TOMM20, TSN, UBA2, UBE2N, UBE2V2, USP1, UTP15, UTP23, VBP1, VMA21, WDR12, WDR36, WDR43, ZFR, ZNF639,
ZZZ3
